# alpha-N-acetylgalactosaminidase activity

Organism: Rattus norvegicus
Source: Gene Ontology annotations
Aspect: molecular function
Evidence codes: IEA electronic annotation; ISO sequence orthology; ISS sequence or structural similarity

Catalysis of the hydrolysis of terminal non-reducing N-acetyl-D-galactosamine residues in N-acetyl-alpha-D-galactosaminides.

Genes annotated directly (1):
- Naga (alpha-N-acetylgalactosaminidase): enables, IEA; ISS; ISO

Identifier: GO:0008456
Parent terms: is a hexosaminidase activity
